Disease: basal ganglia calcification
Species: Saccharomyces cerevisiae S288C
Database: Alliance of Genome Resources disease annotations
Description: A basal ganglia disease characterized by the presence of abnormal calcium deposits of unknown cause in the brain; has symptom dementia, psychosis, mood swings and loss of acquired motor skills.
Identifier: DOID:0060230
Synonyms: Fahr disease
Parent terms: is a calcinosis; is a basal ganglia disease
Child terms with annotated genes: Aicardi-Goutieres syndrome (4)
Evidence codes: IEA electronic annotation

Associated genes (3):
- PHO89 (Pho89p): implicated via orthology, IEA based on SLC20A2 (Hsa), Slc20a2 (Mmu)
- RRP12 (mRNA-binding protein RRP12): implicated via orthology, IEA based on RRP12 (Hsa)
- SYG1 (Syg1p): implicated via orthology, IEA based on XPR1 (Hsa)

Further genes annotated to more specific terms (4):
- MPH1 (3'-5' DNA helicase)
- RNH201 (ribonuclease H2 catalytic subunit RNH201)
- RNH202 (Rnh202p)
- RNH203 (Rnh203p)
